# chromosome

Organism: Mus musculus
Source: Gene Ontology annotations
Aspect: cellular component
Further genes annotated only to more specific terms: 904
Evidence codes: EXP inferred from experiment; IBA biological aspect of ancestor; IDA direct assay; IEA electronic annotation; IGI genetic interaction; IMP mutant phenotype; IPI physical interaction; ISO sequence orthology; ISS sequence or structural similarity

A structure composed of a very long molecule of DNA and associated proteins (e.g. histones) that carries hereditary information.

Genes annotated directly (168):
- Syce3: located in, IDA PMID:21637789; IDA PMID:30949703; IEA
- Fbxo28: located in, EXP PMID:38960234; IEA
- Sycp1: located in, IDA (part of oocyte) PMID:10794082; EXP PMID:15937223; EXP PMID:16717126; IDA PMID:16968740; 6 more
- Wdr82: located in, EXP PMID:33767452; IEA
- Rad21l: located in, IDA PMID:21242291; EXP PMID:21274006; EXP PMID:21527826; EXP PMID:21743440; 1 more
- Ncaph: is active in, IGI with Ncaph2 PMID:25961503 | located in, IEA
- Top6bl: is active in, IDA PMID:38966985; IDA PMID:39972129 | located in, IPI PMID:26917764; IEA
- Atr: is active in, IBA | located in, IDA PMID:22549958; IDA PMID:23039116; EXP PMID:8843195; IEA; 1 more
- Fkbp6: located in, EXP PMID:12764197; IEA
- Dnmt1: located in, EXP PMID:10888872; EXP PMID:17576694; EXP PMID:17893328; EXP PMID:29053958; 2 more
- Lrif1: located in, EXP PMID:26391951; IEA; ISO
- Kmt5b: located in, EXP PMID:15145825; IEA
- Xlr5c: located in, IDA PMID:26075718; IEA
- Irf2: located in, EXP PMID:2475256; IEA
- Prdm16: located in, EXP PMID:24196706; EXP PMID:25644604; IEA
- Syce1: located in, EXP PMID:15944401; IDA PMID:16968740; IEA
- Hotair: located in, IPI with Kdm1a PMID:24075995
- 4930447C04Rik: located in, EXP PMID:27796301; IDA PMID:30272023; IDA PMID:30746471; IEA
- Mei4: located in, EXP PMID:20551173; EXP PMID:25795304; IDA PMID:30569039; IEA
- Sirt7: located in, EXP PMID:27225932; EXP PMID:31226208; IEA; ISO
- Zfp143: located in, EXP PMID:39708803; IEA
- Hormad1: located in, IDA PMID:19686734; IDA PMID:19851446; EXP PMID:22346761; IDA PMID:22549958; 5 more
- Spo11: is active in, IMP PMID:11106738 | located in, IPI PMID:26917764; IEA
- H2az1 (H2A.Z variant histone 1): located in, EXP PMID:12660166; EXP PMID:15195148; IEA
- Nol6: located in, EXP PMID:11895476; IEA
- Setd5: located in, EXP PMID:31515109; IEA
- Tle3: located in, EXP PMID:23473036; IEA
- Fmr1: located in, IDA PMID:24813610; IEA
- Nelfe: located in, EXP PMID:31399344; IEA; ISO
- Sycp2: located in, EXP PMID:16717126; IEA; ISO
- Prr19: located in, IDA PMID:32555348; IEA
- Iho1 (interactor of HORMAD1 1): located in, EXP PMID:27723721; IEA
- Setd2: is active in, IBA | located in, IDA PMID:18157086; IEA
- H2bc1: located in, EXP PMID:23884607; IEA
- Tet1: located in, EXP PMID:27916660; EXP PMID:32286661; IEA; ISO
- Brca1: located in, IDA PMID:22549958; IDA PMID:23039116; IEA; ISO
- Nipbl: located in, EXP PMID:23967866; EXP PMID:24287868; IEA
- Tnp2: located in, EXP PMID:28366643; IEA; ISO
- Polr2a: is active in, ISO | located in, ISS; IEA
- Chek1: located in, EXP PMID:18243098; EXP PMID:9382850; IEA; ISO
- Smc6: located in, EXP PMID:11408570; IEA
- Aurkb: located in, IDA (existence starts and ends during mitotic prophase) PMID:26919979; ISS; IEA; ISO
- Cdk11b: is active in, ISS; ISO | located in, ISS; IEA
- Asb7: located in, EXP PMID:33251222; IEA; ISO
- Cdca2: located in, ISO; IEA
- Cfdp1: located in, EXP PMID:38630655; IEA; ISO
- Aurkc: located in, IDA (part of oocyte; existence starts and ends during meiotic prometaphase I) PMID:21558374; IEA
- Ezh2: is active in, IEA; ISO | located in, IEA
- Wapl: located in, IDA (part of oocyte) PMID:32284991; ISS; IEA; ISO
- Rad21: located in, EXP PMID:10375619; IEA; ISO
- Zfp512b: located in, EXP PMID:38961301; IEA
- Hmgb1: located in, EXP PMID:12110890; IEA; ISO
- Tet3 (tet methylcytosine dioxygenase 3): located in, EXP PMID:26774490; IEA
- Samd1: located in, EXP PMID:33980486; IEA; ISO
- Hsf2bp: located in, IDA PMID:30760716; IDA PMID:31242413; IDA PMID:32345962; IDA PMID:32463460; 3 more
- Nap1l1: located in, EXP PMID:21333655; IEA
- Cgas: located in, EXP PMID:31544964; EXP PMID:32911480; EXP PMID:32911481; EXP PMID:32913000; 2 more
- Brme1: located in, IDA PMID:32345962; IDA PMID:32460033; IDA PMID:32463460; IDA PMID:32845237; 1 more
- Mad2l1: located in, IDA PMID:17325031
- Myt1l: located in, EXP PMID:28379941; IEA
- Uchl3: is active in, ISS
- Polr1a (polymerase (RNA) I polypeptide A): located in, IDA PMID:30272023; IDA PMID:30746471; IEA
- Mdc1: located in, EXP PMID:15611643; IDA PMID:23039116; IEA; ISO
- Smchd1: located in, EXP PMID:18425126; EXP PMID:26391951; EXP PMID:29887375; IEA; 1 more
- Ankrd31: located in, EXP PMID:31000436; EXP PMID:31003867; IEA
- Esrrb: located in, EXP PMID:27723719; IEA
- Mphosph8: located in, EXP PMID:23416073; IEA; ISO
- Mcrs1: located in, EXP PMID:36951681; IEA
- Rec114: located in, IDA PMID:30569039; IEA
- Msl2: located in, EXP PMID:38030723; IEA; ISO
- Arglu1: located in, EXP PMID:30698747; IEA; ISO
- Rsph1: located in, EXP PMID:9578619; IEA
- Meiob (meiosis specific with OB domains): located in, EXP PMID:24068956; EXP PMID:24240703; IDA PMID:33166385; IEA
- Msh4: located in, IDA PMID:30272023; EXP PMID:30746471; IEA
- Sycp3: located in, IDA (part of oocyte) PMID:10794082; EXP PMID:16717126; EXP PMID:22346761; EXP PMID:22761579; 6 more
- Brca2 (breast cancer 2, early onset): located in, IDA PMID:30760716; IEA
- Kat8: is active in, IDA PMID:24898753; IEA; ISO | located in, EXP PMID:23523075; EXP PMID:24842875; IEA
- Kdm2a: located in, EXP PMID:32584788; IEA; ISO
- H2ax: located in, EXP PMID:11242108; EXP PMID:11571274; EXP PMID:12034884; EXP PMID:15059890; 7 more
- Zcwpw1 (zinc finger, CW type with PWWP domain 1): located in, EXP PMID:31453335; EXP PMID:32744506; IEA
- Nono: located in, EXP PMID:32286661; IEA
- Mcm9: located in, EXP PMID:23401855; IEA; ISO
- Nap1l4: located in, EXP PMID:21333655; IEA
- Smc3: located in, EXP PMID:24287868; IEA
- Recql5: is active in, IBA | located in, IEA
- Cbx6: located in, EXP PMID:16537902; IEA; ISO
- Nsd2: located in, EXP PMID:19483677; EXP PMID:23241889; IEA; ISO
- Prm2: located in, EXP PMID:28366643; IEA
- H1f9: located in, EXP PMID:12920187; EXP PMID:14636221; IEA
- Topbp1: is active in, ISO | located in, EXP PMID:14718568; EXP PMID:15138768; IDA PMID:22549958; IEA; 1 more
- H2al2a: located in, EXP PMID:17261847; IEA
- Dmc1 (DNA meiotic recombinase 1): is active in, IDA PMID:32610038; IEA; ISO | located in, IDA PMID:21307306; IDA PMID:22549958; IDA PMID:30746471; IDA PMID:30760716; 3 more
- Zfp277: located in, EXP PMID:20808772; IEA
- Rad51ap1: located in, IDA PMID:21307306; EXP PMID:9192668; IEA; ISO
- Prpf4b (pre-mRNA processing factor 4B): located in, IDA PMID:9701556; IEA
- Nap1l2: located in, EXP PMID:17591696; IEA
- Kmt5c: located in, EXP PMID:15145825; IEA
- Cntd1: located in, IDA PMID:32555348; IEA
- Mki67: located in, EXP PMID:12355204; EXP PMID:8834799; IEA; ISO
- Rnf2: located in, EXP PMID:12183370; EXP PMID:22325148; IEA
- Zfp512: located in, EXP PMID:38961301; IEA
- Cbx2: located in, EXP PMID:16537902; IEA; ISO
- Hells: located in, EXP PMID:10781083; EXP PMID:14517253; EXP PMID:14612388; IEA; 1 more
- H1f7: located in, EXP PMID:15710904; EXP PMID:16055721; IEA
- Prdm9: located in, EXP PMID:29478809; IEA
- Cbx7: located in, EXP PMID:16537902; EXP PMID:22226355; IEA
- Rnf212b: located in, EXP PMID:38865271; IEA
- Redic1: located in, EXP PMID:37612290; IEA
- Zfp830 (zinc finger protein 830): located in, EXP PMID:15988037; IEA
- Kat2a: located in, EXP PMID:28424240; IEA; ISO
- Tex11: located in, EXP PMID:18316482; IDA PMID:30272023; IDA PMID:30746471; IEA
- Setd7: is active in, IBA | located in, IEA; ISS; ISO
- Rrp1: is active in, IBA | located in, IEA; ISO
- Bap1: located in, EXP PMID:32747411; IEA; ISO
- Mlh1: located in, IDA PMID:11934988; IDA PMID:30949703; IEA; ISO
- Tox4: located in, EXP PMID:34914893; EXP PMID:35365735; IEA
- Rec8: located in, EXP PMID:12034751; EXP PMID:12759374; EXP PMID:16855401; EXP PMID:22346761; 2 more
- Morc3: located in, EXP PMID:27528681; IEA
- 1700028K03Rik: is active in, IBA | located in, IDA PMID:30746471; IDA PMID:30949703; IEA
- Ncaph2: is active in, IDA PMID:25961503 | located in, ISO
- Setx: located in, EXP PMID:23593030; IEA; ISO
- Rad51: located in, IDA PMID:30272023; IDA PMID:30746471; IDA PMID:30760716; IDA PMID:30949703; 3 more
- Dnmt3a: located in, EXP PMID:20547484; IEA; ISO
- Aff4: located in, EXP PMID:22195968; IEA; ISO
- H2bc27: located in, EXP PMID:15197225; IEA
- Hormad2: located in, IDA PMID:19851446; IDA PMID:22549958; IDA PMID:23039116; IEA
- Spata22: located in, EXP PMID:24240703; IDA PMID:30272023; IDA PMID:30746471; IDA PMID:33166385; 1 more
- Nr5a2: located in, EXP PMID:15014077; IEA; ISO
- Hnrnpu: located in, EXP PMID:20833368; IEA; ISO
- Chd5: located in, EXP PMID:27806305; IEA
- Nr3c1: located in, EXP PMID:30698747; IEA
- H2al1a: located in, EXP PMID:17261847; IEA
- Rrp1b: is active in, IBA | located in, IEA; ISO
- Syce2: located in, IDA PMID:16968740; IEA
- Hmgb4: located in, EXP PMID:25609838; IEA
- Brd2 (bromodomain containing 2): located in, EXP PMID:28388437; IEA; ISO
- Smc1b: located in, EXP PMID:11564881; EXP PMID:24287868; IEA
- Cyren: located in, EXP PMID:30017584; IEA; ISO
- Mau2: located in, EXP PMID:24287868; IEA
- Terf2ip (telomeric repeat binding factor 2, interacting protein): located in, EXP PMID:20622869; IEA
- Tnp1: located in, EXP PMID:28366643; IEA
- Brd3: located in, EXP PMID:21536911; IEA; ISO
- Ehmt1: located in, EXP PMID:15774718; EXP PMID:24196706; IEA
- Elof1 (ELF1 homolog, elongation factor 1): is active in, ISO; ISS PMID:34108662 | located in, ISS; IEA
- Smc5: located in, EXP PMID:11408570; IEA
- Rif1: located in, EXP PMID:23306437; EXP PMID:23306439; EXP PMID:23333305; IEA
- Polr1b: located in, IDA PMID:30272023; IDA PMID:30746471; IDA PMID:30949703; IEA
- Uhrf1: located in, EXP PMID:17994007; EXP PMID:26065575; EXP PMID:36056023; IEA; 1 more
- Trp53bp1: located in, EXP PMID:11673449; EXP PMID:23209566; EXP PMID:23306439; EXP PMID:23333305; 3 more
- Shoc1: located in, EXP PMID:29742103; IDA PMID:30272023; IDA PMID:30746471; IEA
- Bod1l: located in, EXP PMID:26166705; IEA
- Epop: located in, EXP PMID:27863225; EXP PMID:27863226; IEA
- Spocd1: located in, EXP PMID:32674113; EXP PMID:39294378; IEA
- Ubr2 (ubiquitin protein ligase E3 component n-recognin 2): located in, EXP PMID:20080676; IEA
- Setdb1: located in, EXP PMID:29728365; IEA; ISO
- Gcna: located in, EXP PMID:31839538; IEA
- Brd4: located in, EXP PMID:10938129; EXP PMID:12840145; EXP PMID:17267518; EXP PMID:22567088; 2 more
- Macroh2a1: located in, EXP PMID:15564378; EXP PMID:9634239; IEA; ISO
- Suv39h2: located in, EXP PMID:11094092; IEA
- Cip2a: is active in, ISS; ISO | located in, ISS; IEA
- Cbx8: located in, EXP PMID:16537902; IEA
- Tex12: located in, IDA PMID:16968740; IDA PMID:30949703; IEA
- Hsf5: located in, EXP PMID:38684656; IEA
- Traip: located in, EXP PMID:27405720; EXP PMID:33590678; IEA; ISO
- Ints15: is active in, ISS; IEA; ISO | located in, ISS; IEA
- Cdyl: located in, EXP PMID:12947414; IDA PMID:24144980; EXP PMID:29177481; IEA; 1 more
- Zc3h4: located in, EXP PMID:33767452; IEA; ISO
- Ppp1r10: located in, EXP PMID:20516061; IEA; ISO

Genes annotated directly: located in, ISS; IEA; ISO (178):
Xrcc6, Xrcc4, Dynll1, Il33, Helq, Loxl2, Hdac3, Ahdc1, Samhd1, Tgm2, Rcc1, Hltf, Dyrk1b, Gtf2b, Qser1, Asf1a, Rad17, Sprtn, Glyr1, Utp4, Aunip, Adprs, Esco2, Llph, Myc,
Zranb3, Cramp1, Ints6, Ubap2l, Fsaf1, Sephs1, Kdm8, Cbx5, Shld2, Timeless, Tet2, Pphln1, Kat7, Fam111a, Htatsf1, Mbd5, Xrcc5, Ctps1, Paxx, Mphosph10, H1f2, Hmces, Nucks1, Rbbp8, Phf14,
Wrap53, Mre11a, Brd1, Mcm8, Chd1l, Aplf, Sirt2, Carm1, Mcm6, Ubap2, Gatad2b, H1f3, Cdca7, Spindoc, Rnf169, Ubqln4, Setd1b, Khdc3, Zeb2, Orc3, Setmar, Armc5, Hrob, Ints7, Peli1,
Zfp523, Orc5, Tasor2, Kdm1a, Ppp2r1a, Mcm5, Faap20, Mms22l, Ehmt2, Mcm3ap, Srbd1, Ddb2, Rad50, Rad54l2, Stk38, Ctcf, Msh2, Parp2, Pwp1, Morc2a, Setd1a, Rcc2, Tex264, Srpk1, H1f4,
Rtf2, Qrich1, Ercc5, Trim37, Parp3, Ncoa4, Ino80, Xpc, Ufl1, Polq, H1f0, Smarcad1, Npat, Ercc4, Zfp768, Tonsl, Ccdc86, Usp7, Esco1, Ik, Ints8, Banf1, Ppp2ca, Ercc8, Gatad2a,
Brpf1, Radx, Ing5, Mbd2, Hdac8, Ddx18, Brd7, Paxip1, Kat5, Pum3, Smarca5, Xrcc1, Fbxo11, Cdk2ap1, Ercc6, Sirt6, Tasor, H1f5, Obi1, Nhej1, Kdm2b, Shld1, Fh1, Kdm1b, Ssrp1,
Parp1, Mbd3, Ddx27, Msh6, Nbn, Primpol, Oard1, Pak1, Mbd6, Hpf1, Uhrf2, Rccd1, Usp37, Exd2, Mbtd1, Tnrc18, Nfat5, Zfp618, Birc5, Gon4l, Fbxw7, Ddi2, Ccdc137, Srpk2, Jade1,
Shld3, Fbh1, Usp11

Genes annotated directly: located in, ISS; IEA (13):
- Mcm3 (minichromosome maintenance complex component 3)
- Mad2l2 (MAD2 mitotic arrest deficient-like 2)
- Mcm7 (minichromosome maintenance complex component 7)
- Gins4 (GINS complex subunit 4)
- Gins2 (GINS complex subunit 2)
- Neil3 (nei like 3 (E. coli))
- Mcm2 (minichromosome maintenance complex component 2)
- Irag2 (inositol 1,4,5-triphosphate receptor associated 2)
- Gins3 (GINS complex subunit 3)
- Mcm4 (minichromosome maintenance complex component 4)
- Usp51 (ubiquitin specific protease 51)
- Ash1l (ASH1 like histone lysine methyltransferase)
- Gins1 (GINS complex subunit 1)

Genes annotated directly: is active in, IBA (7):
- Blm (Bloom syndrome, RecQ like helicase)
- Recql4 (RecQ protein-like 4)
- Atm (ataxia telangiectasia mutated)
- Top2b (topoisomerase (DNA) II beta)
- Recql (RecQ protein-like)
- Trip13 (thyroid hormone receptor interactor 13)
- Top2a (topoisomerase (DNA) II alpha)

Genes annotated directly: located in, ISO (45):
Prc1 Ang3 Coq7 Dnttip2 Pramel13 Slfn8 Smarca1 Poll Ep300 Bcl11a Cenpe Emg1 Nol8 Krr1 Etv4 H2ab2 Noc2l Prmt5 Ftsj3 Morc2b Rbl2 Get4 Pnkp Bms1 Eef1akmt3
Ppp1r7 Ang2 Emx1 Pin4 Trp53tg5 Rbm34 Fam47e H2bw2 Ddx11 Fbl Exosc8 Ang Hoxa13 Nol7 Ddx23 Slfn9 Ang4 Capg Rsl1d1 Ell3

Genes annotated directly: located in, IEA (115):
- H2al1n (H2A histone family member L1N)
- H3f3c (H3 histone, family 3C)
- Oip5 (Opa interacting protein 5)
- Dtl (denticleless E3 ubiquitin protein ligase)
- H2ac15 (H2A clustered histone 15)
- Zbtb48 (zinc finger and BTB domain containing 48)
- H2bc9 (H2B clustered histone 9)
- H2ac12 (H2A clustered histone 12)
- Srsf1 (serine and arginine-rich splicing factor 1)
- H3f4 (H3.4 histone, cluster member)
- Suz12 (SUZ12 polycomb repressive complex 2 subunit)
- Neil1 (nei endonuclease VIII-like 1 (E. coli))
- H2ac11 (H2A clustered histone 11)
- Cnot12 (CCR4-NOT transcription complex subunit 12)
- Actr8 (ARP8 actin-related protein 8)
- Ncapg (non-SMC condensin I complex, subunit G)
- H2al1b (H2A histone family member L1B)
- Pax4 (paired box 4)
- H2bc21 (H2B clustered histone 21)
- Slf1 (SMC5-SMC6 complex localization factor 1)
- Rfc3 (replication factor C (activator 1) 3)
- Eme2 (essential meiotic structure-specific endonuclease subunit 2)
- H2ac6 (H2A clustered histone 6)
- H2ac21 (H2A clustered histone 21)
- Incenp (inner centromere protein)
- Rbm19 (RNA binding motif protein 19)
- H2ac1 (H2A clustered histone 1)
- Firrm (FIGNL1 interacting regulator of recombination and mitosis)
- H2ac13 (H2A clustered histone 13)
- H2al1e (H2A histone family member L1E)
- Top1mt (DNA topoisomerase 1, mitochondrial)
- G2e3 (G2/M-phase specific E3 ubiquitin ligase)
- H2ac22 (H2A clustered histone 22)
- H2ac10 (H2A clustered histone 10)
- H3c13 (H3 clustered histone 13)
- Fignl1 (fidgetin-like 1)
- H2ac23 (H2A clustered histone 23)
- Rnf138rt1 (ring finger protein 138, retrogene 1)
- Baz2b (bromodomain adjacent to zinc finger domain, 2B)
- Polr3a (polymerase (RNA) III (DNA directed) polypeptide A)
- Smc1a (structural maintenance of chromosomes 1A)
- H2az2 (H2A.Z histone variant 2)
- H2bc12 (H2B clustered histone 12)
- Nsd1 (nuclear receptor-binding SET-domain protein 1)
- H2al1m (H2A histone family member L1M)
- H2al1j (H2A histone family member L1J)
- Rad18 (RAD18 E3 ubiquitin protein ligase)
- Eme1 (essential meiotic structure-specific endonuclease 1)
- Pogz (pogo transposable element with ZNF domain)
- H2bc14 (H2B clustered histone 14)
- Hmga1 (high mobility group AT-hook 1)
- Rnf212 (ring finger protein 212)
- Zfp800 (zinc finger protein 800)
- H2bc22 (H2B clustered histone 22)
- Top1 (topoisomerase (DNA) I)
- Swsap1 (SWIM type zinc finger 7 associated protein 1)
- Smc4 (structural maintenance of chromosomes 4)
- Stag2 (STAG2 cohesin complex component)
- H2ac8 (H2A clustered histone 8)
- Stag3 (STAG3 cohesin complex component)
- 4930522L14Rik (RIKEN cDNA 4930522L14 gene)
- Tmpo (thymopoietin)
- Setdb2 (SET domain, bifurcated 2)
- Ncapd2 (non-SMC condensin I complex, subunit D2)
- Mbd4 (methyl-CpG binding domain protein 4)
- Bahd1 (bromo adjacent homology domain containing 1)
- Dmap1 (DNA methyltransferase 1-associated protein 1)
- Stag1 (STAG1 cohesin complex component)
- Arx (aristaless related homeobox)
- Zbtb46 (zinc finger and BTB domain containing 46)
- Baz2a (bromodomain adjacent to zinc finger domain, 2A)
- H2bc26 (H2B clustered histone 26)
- Sin3a (SIN3 transcription regulator family member A)
- H2ac25 (H2A clustered histone 25)
- Hmgb3 (high mobility group box 3)
- H3c1 (H3 clustered histone 1)
- Prm3 (protamine 3)
- H2al1k (H2A histone family member L1K)
- H2ac7 (H2A clustered histone 7)
- Ccnb1ip1 (cyclin B1 interacting protein 1)
- H2bc3 (H2B clustered histone 3)
- Zfp871 (zinc finger protein 871)
- Pbrm1 (polybromo 1)
- Supt16 (SPT16, facilitates chromatin remodeling subunit)
- Rbbp6 (retinoblastoma binding protein 6, ubiquitin ligase)
- Rnf8 (ring finger protein 8)
- Adnp (activity-dependent neuroprotective protein)
- Nusap1 (nucleolar and spindle associated protein 1)
- H1f6 (H1.6 linker histone, cluster member)
- Eid3 (EP300 interacting inhibitor of differentiation 3)
- Tada2a (transcriptional adaptor 2A)
- Thap7 (THAP domain containing 7)
- Nsd3 (nuclear receptor binding SET domain protein 3)
- Spidr (scaffolding protein involved in DNA repair)
- H2aj (H2J.A histone)
- Smc2 (structural maintenance of chromosomes 2)
- Champ1 (chromosome alignment maintaining phosphoprotein 1)
- H2ac24 (H2A clustered histone 24)
- Eed (embryonic ectoderm development)
- Mis18a (MIS18 kinetochore protein A)
- BC048507 (cDNA sequence BC048507)
- H1f8 (H1.8 linker histone)
- H2al1o (H2A histone family member L1O)
- Top3a (topoisomerase (DNA) III alpha)
- H2bc18 (H2B clustered histone 18)
- Mpo (myeloperoxidase)
- Zfr (zinc finger RNA binding protein)
- H2ac20 (H2A clustered histone 20)
- Prm1 (protamine 1)
- H2ac4 (H2A clustered histone 4)
- Hmg20b (high mobility group 20B)
- Nsmce4a (NSE4 homolog A, SMC5-SMC6 complex component)
- Dtx2 (deltex 2, E3 ubiquitin ligase)
- Cdca5 (cell division cycle associated 5)
- Zswim7 (zinc finger SWIM-type containing 7)

Genes annotated directly: located in, IEA; ISO (46):
Cenph, Dnttip1, Helb, Gnl3, Rpf2, Mllt3, Rnf138, Zbtb38, Kif4, Nifk, H4c1, Brix1, Cenpb, Ercc6l, Wdr4, Macroh2a2, Surf6, H2ab1, H2ab3, Zmynd8, Selenoo, Grwd1, Numa1, Kmt2e, Zmynd11,
H1f1, Zbtb4, Utp6, Bop1, Hmgb2, Bysl, Kmt5a, Pes1, Nucleolin, Clock, Prr14, Rad1, H1f10, Mycl, Mbd1, Ebna1bp2, Haspin, Zfp410, Ddx21, Suv39h1, Nsfl1c

Genes annotated directly: is active in, IBA | located in, ISS; IEA; ISO (4):
Hp1bp3, Rhno1, Uvssa, Wrn

Shown not to apply (1):
- Top2b : located in, IDA PMID:11835579

Complexes and other annotated entities (1):
- SPO11 meiotic recombination initiation complex: located in, IPI PMID:26917764

Identifier: GO:0005694
Parent terms: is a intracellular membraneless organelle
Child terms with annotated genes: nuclear chromosome (275); mitochondrial chromosome (2); chromatin (827); condensed chromosome (308); condensin complex (8); sex chromosome (41); origin recognition complex (8); replication fork (80); polytene chromosome (1); cohesin complex (12); autosome (3); Rad17 RFC-like complex (5); Ctf18 RFC-like complex (7); Elg1 RFC-like complex (3); RecQ family helicase-topoisomerase III complex (4); site of DNA damage (144); chromosomal region (380)
